chemical compound accumulation: increased (dATP)
Saccharomyces cerevisiae S288C, Saccharomyces Genome Database phenotype annotations

Parent terms: is a chemical compound accumulation: increased

Genes whose perturbation gives this phenotype (7):
- CDC48 (AAA family ATPase CDC48): conditional, classical genetics, 2.1-fold increase in dATP relative to wt PMID:36761826
- MET7 (tetrahydrofolate synthase): null, classical genetics, 3- to 4-fold increase in dATP levels PMID:31647103
- POS5 (NADH kinase): null, classical genetics, levels of dGTP, dCTP, and dTTP are also increased PMID:22843688
- SAM1 (methionine adenosyltransferase SAM1): null, homozygous diploid, 1.58‐fold increase in the levels of dATP relative to wt cells PMID:38961653
- SAM2 (methionine adenosyltransferase SAM2): null, homozygous diploid, 1.20‐fold increase in the levels of dATP relative to wt cells PMID:38961653
- SML1 (ribonucleotide reductase inhibiting protein SML1): null, classical genetics, elevated 2.5 fold relative to wt PMID:9774971; null, classical genetics, elevated dNTP pools in logarithmically growing cells PMID:19851444
- TSA1 (thioredoxin peroxidase TSA1): null, classical genetics, elevated dNTP pools in logarithmically growing cells PMID:19851444
